negative regulation of adipose tissue development
Homo sapiens, Gene Ontology annotations

Any process that stops, prevents or reduces the frequency, rate or extent of adipose tissue development.

Identifier: GO:1904178
Synonyms: down regulation of adipose tissue development; down-regulation of adipose tissue development; downregulation of adipose tissue development
Parent terms: is a negative regulation of developmental process; is a negative regulation of multicellular organismal process; is a regulation of adipose tissue development
Regulates: negatively regulates adipose tissue development
Aspect: biological process
Evidence codes: IDA direct assay; IEA electronic annotation; IMP mutant phenotype; ISS sequence or structural similarity; NAS non-traceable author statement

Genes annotated directly (12):
- ACVR2B (activin A receptor type 2B): involved in, ISS
- CUL4A (cullin 4A): involved in, NAS PMID:27113764
- CUL4B (cullin 4B): involved in, NAS PMID:27113764
- DDB1 (damage specific DNA binding protein 1): involved in, NAS PMID:27113764
- INHBE (inhibin subunit beta E): involved in, ISS; IEA
- KLF7 (KLF transcription factor 7): involved in, IMP PMID:16339272
- MIR138-1 (microRNA 138-1): involved in, IDA PMID:31769250
- PARP1 (poly(ADP-ribose) polymerase 1): involved in, ISS
- POU4F2 (POU class 4 homeobox 2): involved in, IEA
- RBX1 (ring-box 1): involved in, NAS PMID:27113764
- SPI1 (Spi-1 proto-oncogene): involved in, ISS; IEA
- WDTC1 (WD and tetratricopeptide repeats 1): involved in, NAS PMID:27113764

Complexes and other annotated entities (2):
- CRL4-DCAF9 E3 ubiquitin ligase complex, CUL4B variant: involved in, NAS PMID:27113764
- CRL4-DCAF9 E3 ubiquitin ligase complex, CUL4A variant: involved in, NAS PMID:27113764
